# symptomatic form of Coffin-Lowry syndrome in female carriers

Organism: Homo sapiens
Source: GenCC gene-disease validity submissions

Genes (1):
- RPS6KA3 (ribosomal protein S6 kinase A3): supportive (autosomal dominant, Orphanet) PMID:20301520

Identifier: MONDO:0017193
